GO term: complement component C5a receptor activity
Species: Macaca mulatta
Database: Gene Ontology annotations
Description: Combining with the C5a product of the complement cascade and transmitting the signal from one side of the membrane to the other to initiate a change in cell activity.
Identifier: GO:0004878
Parent terms: is a opsonin receptor activity; is a complement receptor activity
Aspect: molecular function
Evidence codes: IBA biological aspect of ancestor; IEA electronic annotation; ISS sequence or structural similarity

Genes annotated directly (3):
- C3AR1 (complement C3a receptor 1): enables, IBA
- C5AR1 (complement C5a receptor 1): enables, IEA; IBA; ISS
- C5AR2 (complement C5a receptor 2): enables, IBA
